GO0045646 regulation of erythrocyte differentiation
Mus musculus, miEAA, miRWalk GO mature

microRNAs (6):
- mmu-mir-137
- mmu-miR-126a-3p
- mmu-miR-195a-5p
- mmu-miR-155-5p
- mmu-miR-126a-5p
- mmu-miR-124-3p
